# GO0021772 olfactory bulb development

Organism: Homo sapiens
Source: miEAA, miRWalk GO mature

microRNAs (42):
hsa-miR-99a-5p, hsa-miR-26b-5p, hsa-miR-92a-3p, hsa-miR-590-3p, hsa-miR-215-5p, hsa-miR-484, hsa-miR-196a-5p, hsa-miR-744-5p, hsa-miR-205-5p, hsa-miR-92b-3p, hsa-miR-30a-5p, hsa-let-7b-5p, hsa-miR-17-5p, hsa-miR-324-3p, hsa-miR-30b-5p, hsa-miR-1296-5p, hsa-miR-125b-5p, hsa-miR-1229-3p, hsa-miR-192-5p, hsa-miR-331-3p, hsa-miR-30c-5p, hsa-miR-30e-5p, hsa-miR-19a-3p, hsa-miR-193b-3p, hsa-miR-320a-3p,
hsa-miR-222-3p, hsa-miR-378a-3p, hsa-miR-425-5p, hsa-miR-103a-3p, hsa-miR-106b-5p, hsa-miR-32-5p, hsa-miR-10a-5p, hsa-miR-375-3p, hsa-miR-615-3p, hsa-miR-155-5p, hsa-miR-221-3p, hsa-miR-9-5p, hsa-miR-149-5p, hsa-miR-195-5p, hsa-miR-340-5p, hsa-miR-124-3p, hsa-miR-335-5p
